Gene set: terbufos
Species: Homo sapiens
Database: Harmonizome dataset CTD Gene-Chemical Interactions
Description: An organothiophosphate insecticide that has formula C9H21O2PS3. (Chemical Entities of Biological Interest Ontology, CHEBI_38960)
Link: http://ctdbase.org/detail.go?type=chem&acc=C012568
Set type: chemical
Association: gene-chemical associations by manual literature curation
Measurement: association by literature curation

Genes (8):
VDR, NR1I2, SEC14L2, ALOXE3, ADIPOR1, MPO, HEXB, GC
